# CREM

Organism: Homo sapiens
Source: miEAA, NPInter mature

microRNAs (43):
- hsa-miR-1256
- hsa-miR-130a-3p
- hsa-miR-130b-3p
- hsa-miR-137-3p
- hsa-miR-139-3p
- hsa-miR-155-3p
- hsa-miR-186-3p
- hsa-miR-20a-3p
- hsa-miR-219a-5p
- hsa-miR-23a-3p
- hsa-miR-23b-3p
- hsa-miR-25-3p
- hsa-miR-3140-3p
- hsa-miR-32-3p
- hsa-miR-329-3p
- hsa-miR-33a-3p
- hsa-miR-33b-3p
- hsa-miR-362-3p
- hsa-miR-363-3p
- hsa-miR-365a-3p
- hsa-miR-365b-3p
- hsa-miR-367-3p
- hsa-miR-377-3p
- hsa-miR-423-5p
- hsa-miR-4282
- hsa-miR-4328
- hsa-miR-466
- hsa-miR-490-3p
- hsa-miR-513a-3p
- hsa-miR-520d-3p
- hsa-miR-524-3p
- hsa-miR-548c-3p
- hsa-miR-573
- hsa-miR-576-3p
- hsa-miR-582-3p
- hsa-miR-586
- hsa-miR-593-3p
- hsa-miR-599
- hsa-miR-600
- hsa-miR-603
- hsa-miR-655-3p
- hsa-miR-92a-1-5p
- hsa-miR-92b-3p
